Organism: Homo sapiens
Source: Enrichr library Rare Diseases GeneRIF ARCHS4 Predictions
Set type: genes associated with a disease
Resource: https://www.ncbi.nlm.nih.gov/gene/about-generif

Genes (200):
ABI2, ADCY1, ADGRB2, ADGRL1, AGAP1, AKAP6, ANK2, APBA2, APBB1, APLP1, APP, ARHGAP21, ARHGAP35, ARNT2, ATCAY, ATP1A3, ATP9A, B3GAT1, B4GALNT4, B4GAT1, BMERB1, BRSK1, BRSK2, BSN, C14orf132,
CACNG7, CADM2, CADM3, CADM4, CAMSAP2, CASTOR3P, CDC42BPB, CELF3, CELSR2, CELSR3, CLASP2, CLIP3, CLSTN3, CNTFR, CNTNAP1, CORO2B, CPT1C, CRMP1, CSRNP3, CTIF, CTNNA2, CTNND2, DAB2IP, DBN1, DCHS1,
DCLK1, DCLK2, DCTN1, DIP2C, DIRAS1, DLG2, DLG4, DLGAP1, DNAJC6, DNM1, DOCK3, DPYSL3, DPYSL4, DPYSL5, DST, DYNC1LI2, DYNLL2, ELAVL3, ENC1, ENO2, EPB41L1, FAM131B, FAM168A, FAM171A2, FAM219A,
FEZ1, FXYD6, GABBR1, GALNT17, GDI1, GNAO1, GPRC5B, GRIA2, HECTD4, INA, ITSN1, KALRN, KCNQ2, KIF1A, KIF1B, KIF3C, KIF5A, KIF5C, KLC1, L1CAM, LMTK3, LONRF2, MAGED4B, MAP1A, MAP1B,
MAP2, MAP4, MAP6, MAPK8IP1, MAPK8IP2, MAPRE3, MAPT, MAST1, MCF2L, MEGF8, MEIS3, MPDZ, MTCL2, NACAD, NBEA, NCAM1, NCS1, NDFIP1, NDRG4, NEO1, NFASC, NGRN, NLGN2, NMNAT2, NRCAM,
NRXN1, NRXN2, NSG2, NTRK3, NYAP1, PACS2, PALM, PCBP4, PDZD4, PFKM, PKD1, PNMA2, PNMA8A, PPFIA3, PREPL, PRR36, PRRC2B, PRRT2, PTPN5, PTPRD, PTPRS, RAB3A, RAB3C, RAB6B, RBFOX1,
RBFOX2, RIMS3, RP11-464D20.2, RP3-403A15.5, RTN1, RTN4, RUFY3, RUSC2, SCAMP5, SCD5, SCN2A, SCN3B, SCN8A, SCRN1, SEPTIN3, SEZ6L2, SHC3, SLC22A17, SLC8A2, SMARCD3, SNAP91, SPTAN1, SPTBN2, STOX2, STXBP1,
SULT4A1, SV2A, SYP, SYT1, SYT11, TAB1, TCAF1, TMEM59L, TMOD2, TNPO2, TOM1L2, TRIM2, TRIO, TTBK1, TTC3, TTLL7, TUBA1A, TUBB2A, TUBB2B, UNC13A, WNK2, YWHAG, ZFYVE9, ZIC1, ZNF875

Gene list: Lissencephaly syndrome type 1
